# gas gangrene

Organism: Rattus norvegicus
Source: Rat Genome Database disease ontology annotations
Evidence codes: ISO sequence orthology

A commensal bacterial infectious disease that results in infection, located in muscle tissue, has material basis in Clostridium perfringens, which produce gas that becomes trapped in the infected tissue. Gas gangrene usually develops after injuries or surgery. The infection has symptom large blisters, has symptom pain in the infected area, has symptom myonecrosis, has symptom gas production, and has symptom sepsis.

Genes annotated directly (1):
- Gsn (gelsolin): ISO PMID:9142022

Identifier: DOID:9159
Synonyms: gas bacillus infection; gas gangrenes; myonecrosis
Parent terms: is a commensal bacterial infectious disease; is a muscle tissue disease; is a Clostridium Infections
